TPR domain binding
Homo sapiens, Gene Ontology annotations

Binding to a tetratricopeptide repeat (TPR) domain of a protein, the consensus sequence of which is defined by a pattern of small and large hydrophobic amino acids and a structure composed of helices.

Identifier: GO:0030911
Synonyms: tetratricopeptide repeat domain binding
Parent terms: is a protein domain specific binding
Aspect: molecular function
Evidence codes: IDA direct assay; IEA electronic annotation; IPI physical interaction; ISS sequence or structural similarity; TAS traceable author statement

Genes annotated directly (8):
- HSP90AA1 (heat shock protein 90 alpha family class A member 1): enables, TAS PMID:12526792; IDA PMID:9660753
- HSP90AB1 (heat shock protein 90 alpha family class B member 1): enables, ISS
- PDE2A (phosphodiesterase 2A): enables, IPI with AIP PMID:17329248
- RAB8B (RAB8B, member RAS oncogene family): enables, IEA
- SRP72 (signal recognition particle 72): enables, IPI with SRP68 PMID:27899666
- STUB1 (STIP1 homology and U-box containing protein 1): enables, IDA PMID:11146632
- TRAK1 (trafficking kinesin protein 1): enables, IEA
- TRAK2 (trafficking kinesin protein 2): enables, IEA
